# abnormal cell cycle arrest at mitotic G2/M phase transition during nitrogen starvation

Organism: Schizosaccharomyces pombe
Source: PomBase single-locus phenotype annotations

A cellular process phenotype in which progression through the mitotic cell cycle is arrested at the mitotic G2/M phase transition, instead of the normal G1 phase, when the cell is subject to nitrogen starvation.

Genes whose perturbation gives this phenotype (13):
- ypt5 (GTPase Ypt5): ypt5-909 (amino_acid_mutation, Not assayed or wild type, Flow cytometry data) PMID:19366728
- rep2 (transcriptional activator MBF subunit Rep2): rep2+ (wild_type, Overexpression, Flow cytometry data) PMID:7588609
- vam6 (guanyl-nucleotide exchange factor Vam6): vam6-532 (fusion_or_chimera, Not assayed or wild type, Flow cytometry data) PMID:19366728
- cdr2 (serine/threonine protein kinase Cdr2): cdr2delta (deletion, Flow cytometry data) PMID:9843577
- sal3 (karyopherin/importin beta family nuclear import signal receptor Sal3): sal3delta (deletion, Flow cytometry data) PMID:12399381
- atf1 (Atf-CREB family transcription factor Atf1): atf1::ura4 (disruption, Flow cytometry data) PMID:9135083; atf1delta (deletion, Flow cytometry data) PMID:8557039
- vps11 (HOPs complex subunit Pep5/Vps11): vps11-319 (partial_amino_acid_deletion, Not assayed or wild type, Flow cytometry data) PMID:19366728
- sty1 (mitogen-activated protein kinase Sty1): sty1-989 (partial_amino_acid_deletion, Not assayed or wild type, Flow cytometry data) PMID:19366728
- wis1 (mitogen-activated protein kinase kinase Wis1): wis1-982 (amino_acid_mutation, Not assayed or wild type, Flow cytometry data) PMID:19366728; wis1-558 (amino_acid_mutation, Not assayed or wild type, Flow cytometry data) PMID:19366728
- nuc2 (anaphase-promoting complex TPR lobe subcomplex subunit Apc3): nuc2-663 (amino_acid_mutation, Not assayed or wild type, Flow cytometry data) PMID:7622618
- pop1 (cullin 1 adaptor protein Pop1): ste16-N56 (unknown, Not assayed or wild type, Flow cytometry data) PMID:9472077
- rum1 (CDK inhibitor Rum1): rum1delta (deletion, Flow cytometry data) PMID:19366728; rum1delta (deletion, Flow cytometry data) PMID:7883794; rum1delta (deletion, Flow cytometry data) PMID:9571240
- srw1 (substrate-specific mitotic G1 APC coactivator Srw1/Ste9): srw1delta (deletion, Flow cytometry data) PMID:9571240

Identifier: FYPO:0001001
Synonyms: abnormal cell cycle arrest at mitotic G2/M phase transition during nitrogen depletion; abnormal cell cycle arrest at mitotic G2/M phase transition during nitrogen deprivation; abnormal mitotic cell cycle arrest at mitotic G2/M phase transition during nitrogen starvation; cell cycle arrest at mitotic G2/M phase transition during nitrogen starvation; mitotic G2/M phase transition arrest during nitrogen starvation
Parent terms: is a abnormal mitotic cell cycle arrest in response to nitrogen starvation; is a cell cycle arrest at mitotic G2/M phase transition during starvation
Child terms with annotated genes: abnormal cell cycle arrest at mitotic G2/M phase transition following single cell division during nitrogen starvation (1)
